Organism: Homo sapiens
Source: Alliance of Genome Resources disease annotations
Evidence codes: IAGP association of genotype and phenotype

Associated genes (1):
- MAP1B (microtubule associated protein 1B): implicated, IAGP

Disease: periventricular nodular heterotopia 9
A periventricular nodular heterotopia characterized as a malformation of cortical development that has material basis in heterozygous mutation in the MAP1B gene on chromosome 5q13.
Identifier: DOID:0061246
Synonyms: PVNH9
Parent terms: is a periventricular nodular heterotopia; is a autosomal dominant disease
